SLC6A20 (Homo sapiens): relations recorded in MSigDB transcription factor motif sets

SLC6A20 has its expression controlled by CRX; FOXO4; MYB; PAX4; SREBF1.